Gene set: PDHA1
Species: Homo sapiens
Database: Harmonizome dataset Pathway Commons Protein-Protein Interactions
Description: pyruvate dehydrogenase (lipoamide) alpha 1. The pyruvate dehydrogenase (PDH) complex is a nuclear-encoded mitochondrial multienzyme complex that catalyzes the overall conversion of pyruvate to acetyl-CoA and CO(2), and provides the primary link between glycolysis and the tricarboxylic acid (TCA) cycle. The PDH complex is composed of multiple copies of three enzymatic components: pyruvate dehydrogenase (E1), dihydrolipoamide acetyltransferase (E2) and lipoamide dehydrogenase (E3). The E1 enzyme is a heterotetramer of two alpha and two beta subunits. This gene encodes the E1 alpha 1 subunit containing the E1 active site, and plays a key role in the function of the PDH complex. Mutations in this gene are associated with pyruvate dehydrogenase E1-alpha deficiency and X-linked Leigh syndrome. Alternatively spliced transcript variants encoding different isoforms have been found for this gene.[provided by RefSeq, Mar 2010] (NCBI Entrez Gene Database, 5160)
Link: http://www.ncbi.nlm.nih.gov/gene/5160
Set type: interacting protein
Association: protein-protein associations from low-throughput or high-throughput protein-protein interaction data
Measurement: association by data aggregation

Genes (1072):
NDUFA2, RALY, PLS1, CAPZA1, VAPA, PLK4, TNPO2, USP19, RNPEP, DNM3, HNRNPM, ANXA2, LPCAT2, RAVER1, YWHAB, RPS19, EIF3B, PES1, PDE4A, SLC25A12, ZYX, CCNH, DDR1, CCT4, DDX39B,
YARS1, HIP1, TRIP13, PLS3, CARD9, RPS8, AGXT2, ESYT2, ERLIN2, HSP90AA2P, CNOT11, LIMK1, MAPK6, HNRNPL, RPL4, EIF4G3, EIF4H, APOE, NCSTN, TAGLN2, SMARCB1, NUP160, PSMB1, CUL3, SRP14,
MLLT1, FASN, PMVK, RPL19, FKBP4, ZWILCH, DHX30, PFDN2, CDK7, FLNB, DYNC1LI2, UBA7, HSPB1, LONP1, LRPPRC, PRKAB1, SIK2, DCTN2, HNRNPDL, GNAO1, USP15, SNRPF, ANKHD1, ARF4, PSMC6,
SEC24C, NUDT21, DPYSL2, RCC2, KARS1, SDHB, GSK3B, FSCN1, MCM5, KPNB1, HNRNPR, RNH1, LRRC47, RPL36, FLNC, FLOT1, TUBB8, KRT6A, SEC61A2, CCAR1, ACTN4, AKR7A2, PIP4K2C, APRT, BRCC3,
TRIM28, RPS4X, EEF1D, TNPO3, CARS1, EEF1B2, RPLP0, ATAD3C, PRKAB2, DMWD, PRDX6, ITSN2, ATP5PO, SEC63, PFN1, ATP5F1B, OLA1, CLTA, TTN, SRPRA, CHD4, COL11A2, KRT1, MAP3K11, EIF2AK1,
INPPL1, S100A8, SNRPD1, OPLAH, DLST, BABAM2, XRCC5, SYK, SLC25A5, TECR, KIF2C, LSM3, KRT18, RPL18, MYH9, SMARCA5, PKN2, COPB1, PFKP, TUBAL3, RPL23A, HADHA, OGDH, TUFM, POLD1,
CDK2, EIF3C, SCYL1, PLAA, NACA, AZI2, SAR1B, RBM4, CDK9, IPO9, MDH2, IST1, PDP1, WASHC5, HNRNPA1, CSNK1A1, UBE2M, CRABP1, PHGDH, PRDX2, DNAJC9, GNAS, FER, PCBP2, NUP93,
BMP2K, DNM1L, KRT19, ACOT8, QKI, MARK2, XPO7, NUP210, CCT5, RPL38, SRC, COQ8A, HP1BP3, RPS7, MYL4, SRM, RPL31, NCKAP1L, YAP1, BRAF, KRT8, RPL18A, RPS15A, WDR48, ATP5F1A,
PCMT1, ASL, POLR1C, EIF3E, CAMK2B, TBKBP1, PSMD13, SEC31A, HNRNPF, CSE1L, PDHX, STMN1, PTPN18, HBA2, PI4KA, SEC16A, CIRBP, STUB1, SLC1A5, CDK1, EIF3K, ILKAP, H3-4, EPS15L1, PABPC4,
RPL6, EFTUD2, TBC1D15, PDPK1, UBA1, TAF1, SEC23B, COASY, NPM1, LARP1, CPSF6, COPB2, ZMPSTE24, ATP5F1C, AK2, XPOT, MCM3, SURF2, ATP6V1A, RPS10, TUBB, EIF3J, BRD3, YWHAE, HSP90B1,
U2AF2, COPE, NQO2, UTP18, ATP6V1H, MAPK1, ACTC1, DNAJC7, SH3BP1, ENO1, QARS, PKN1, VASP, CTSH, GNA12, ACLY, EPHB4, DLAT, HSP90AA4P, CSNK1D, ULK3, ATAD3B, ACAT1, EIF6, GTF2I,
GAPVD1, PPP1R2, JAK2, VTA1, HERC2, CAT, DOCK7, ANAPC5, PDCD6IP, PGAM5, TTC9C, EEF1E1, TIA1, ITGB1, MAPK9, NUDC, LMNA, DDX39A, PAK4, ACTB, RPS20, PRRC2C, DBN1, IKBIP, ATP2A1,
MPC1, ATP2A2, XPO4, ILF2, DYNC1I2, PRKCA, RPS18, STAT3, CORO7, SND1, CHI3L1, TCP1, PRDX5, RPS6KA3, CDK5, CAD, HIPK1, YBX1, SRPRB, SNU13, CCT8, SF1, PAICS, PKN3, YTHDF2,
H4C6, BYSL, SLC25A24, SURF4, ADAM28, ANKRD17, MYO18A, TOP1, PTPN11, IGF2BP1, CDK12, TARS1, RPL21, KRT9, LRRC8C, ACP1, PPP1CC, MEMO1, UBXN1, KRT2, ITGA5, SF3B3, SCRIB, RPS23, ALDH18A1,
DDX18, HNRNPA2B1, NUP188, VDAC2, RBM14, STXBP2, DHCR7, FRYL, PPIL1, SQOR, PYGL, HMGB1, HRNR, BLVRB, PIK3R2, CFL1, GNAT3, MACROH2A1, ADK, PPT1, ATG7, RANGAP1, SCCPDH, AAK1, ANXA1,
HSPD1, MARK3, GMPS, LARS1, SIK3, XRCC4, STON2, NUP214, DCTPP1, PRDX1, AGPAT5, RPL14, EDC4, VARS1, MAPRE1, HK2, DIMT1, CNBP, FKBP8, HBG1, HNRNPU, EIF3F, GART, CLIC1, PSMC3,
RAN, YWHAG, M6PR, HSP90AB1, HSPA5, SRI, HNRNPA3, MCM7, MAP4K5, GSTK1, COPG2, XPO5, RPL7, DIS3, HNRNPH3, TUBA1B, EIF2S1, PLOD1, BAG6, ANAPC7, SRP9, EPRS1, TPP1, PSMC4, YWHAZ,
RACK1, EIF3H, IPO7, PSMA5, CAPZB, TEC, RPL8, RAP1B, CSNK1E, CAMK2D, WDR77, KCTD12, ATP2B3, FGFR1, BABAM1, TOMM34, PARK7, CTPS1, RAB35, YES1, EIF3I, NEK11, SNRNP70, ALPK3, LSM14A,
CSNK2B, RPS25, NCAPG, CYRIB, WEE1, PLIN3, MSN, UBE2NL, EEF2, PDIA6, KHSRP, MTA2, COLGALT1, GNAI3, MATR3, PKMYT1, DOK1, CHMP4B, MYL6, HSP90AB2P, NAPA, TAOK1, PDCD10, LDHA, PSMC5,
ARPC4, MTREX, ACVR1, ACVR2B, CKAP4, GFPT1, PTGES3, ARAF, PYCR1, CPSF7, SCFD2, KIDINS220, PPP1CB, RPS2, SEC61A1, NUCLEOLIN, PDK1, STIP1, RPL15, ATP1A1, RUVBL2, TRAP1, ACSM3, ELAVL1, SSB,
DDX3X, MYO1E, PSMA4, TFRC, PFKL, MAP3K2, IDH2, MIMS1, UBE3C, CCT3, IPO8, ESD, MYBBP1A, COPA, CSNK2A2, PSMD11, PSMD14, VAMP8, DLD, PHB2, RBMX, WDR36, PBDC1, KIF5A, ACTN3,
GSK3A, RPS6KA2, RPS24, G3BP1, SPEG, PRR4, DCK, RRM1, SCAP, RPS11, RBBP4, DIAPH1, TRIM21, TFAM, IGF2BP2, PRKACB, MARS1, RPS13, CSDE1, AASDHPPT, MRPL43, ATAD3A, MCM6, DNMT1, PSMA6,
TNIK, KIT, KIF5C, RSL1D1, SERPINH1, ABRAXAS2, CLTC, HMOX2, PABPC3, CBL, UGGT2, IMPDH2, PTPN23, HSPA4, PPID, EIF4A3, ARCN1, ERGIC3, EPN1, NEK9, OGDHL, ABCD1, CCT2, ADAMTSL4, PPA1,
EIF4A1, SARS1, NAT10, ATP6V1B2, ASNS, SRRM2, GANAB, YWHAH, PDCD6, RPL22, PSMD3, LDHB, PRKCB, TESK2, AFF4, PRKD2, HSPA9, CYFIP2, FLNA, ARL2, CAPNS1, DECR1, RPL13, RPL12, CCT6A,
PSMD9, SNX3, SFPQ, NAA38, VIM, TUBB4B, GRK3, ATP2B4, PARP1, KRT10, GALK1, MCM2, MAP4, ATAD1, ATP1A3, TMPO, GARS1, DHX16, PTBP1, LMAN2, EIF4E, CTPS2, SHC1, UBC, LGALS1,
SPNS1, FUBP3, CNOT10, OPTN, ITGB2, TMX1, IKBKB, DDX21, MSH2, AFG3L2, SERPINB8, PSMD6, EPHB1, HSP90AA1, GNA13, PPP2R1A, GNAI2, VDAC1, PPIA, CNOT3, EIF4A2, CAPN1, SLC25A11, TAOK3, VPS4B,
HNRNPAB, HNRNPA0, MRPS23, PKM, GNB1L, AURKB, SACK1A, AP1B1, SNRPD3, JAK1, MACF1, GFPT2, PSMD12, FUS, NTPCR, KLC1, DHX15, GLRX3, RPS6, DGKE, VCL, DOK2, PRMT5, PSMB2, CDC37,
CPT1A, GRK2, HMGA1, FARSB, TNK2, SSRP1, ESYT1, MAP3K4, ACTR2, CAMKK2, TXN, TGFBR1, VCP, PPARD, MRPL19, ACTR3, GRAMD1A, HSPA1B, SLC3A2, IQGAP1, MBNL1, CNOT1, HNRNPH1, BZW2, LCP1,
HNRNPK, PLK1, NDUFA5, RAB5C, XRCC6, TANK, MCMBP, DRG1, HEATR3, MPC2, ARF5, EMD, GINS4, UIMC1, PRPF3, NIBAN1, SLC7A5, EIF2AK4, DDX5, LPCAT1, UBL5, ITGB3BP, ADCK1, PHB1, MARK4,
NOMO1, FYN, PRKAA1, PTK2B, AIMP1, ACTN1, KIF5B, NUP155, MOGS, GAK, PAFAH1B3, PPP2R2A, IGHG1, GCN1, HCK, SNRNP200, PSMA1, TUBB1, RPS21, SIRT7, PPP2CB, PDK4, AARS1, ELMO2, ABL2,
PRKDC, DDX17, DDOST, RANBP1, TIAL1, RXRA, LRRC59, ILF3, VPS35, HNRNPC, EPS15, DCPS, CSK, CLGN, LYPLA2, CSNK1G3, PRKACA, MICU1, TNKS, CSNK2A1, TUBB6, NQO1, STK16, CAPN2, GPT2,
CLK1, FUBP1, SLC25A13, FERMT3, SUN2, FAR1, SEC61B, CORO1C, SHMT2, ATP2A3, RPL13A, ATF2, PICALM, BMPR1A, ARPC3, PPA2, SLC2A1, CACYBP, AP2M1, AP3B1, SYNCRIP, TPR, RPL17, IDH1, RPS28,
HARS1, LYN, PTK2, ITGA4, CYFIP1, MYH10, DNAJA1, DNM2, DDB1, RPL35, EIF4G2, C2CD5, EIF4G1, TYMS, RAP2B, SEPTIN7, UCK2, PIN1, ABCE1, RAC1, SRSF6, MDN1, ATP5ME, GTF2B, ALAD,
GP1BB, RPS14, RPN1, SFXN4, CAP1, IGF2R, ANP32B, MTHFD1, SLK, RPS5, NSF, XPO1, FBXW5, PRKAG1, HAT1, BTK, LANCL1, APEH, SLIRP, DAZAP1, MACROD1, RPL27A, UNC45A, UBR4, RPL5,
DNM1, TARDBP, CHCHD3, DARS1, HEATR1, PCBP1, NCK2, TLN1, AIMP2, OTULINL, ARHGEF7, RPL30, CUL4A, RCC1, RPL7A, ATP4A, CANX, KTN1, TNFRSF14, MRPL53, ETF1, GAPDH, ACVR1B, ATP2B2, ACADSB,
RPL11, RPS16, HSPA8, SDHA, DYNC1H1, RAC2, HADHB, IPO5, RIPK2, SAAL1, COPG1, ADRB2, RBM3, NTRK1, PDP2, NDUFS1, MYO1F, PPP1CA, DHX9, PABPC1, NAA15, EXOC5, HSD17B10, TYK2, TNPO1,
PCM1, ACO2, STAT5B, PLEC, DDX42, RPS3A, EIF3A, PSMB6, GTPBP8, NCDN, TMEM94, TCERG1, TTLL12, CCT7, RPSA, ACTN2, ATP2B1, LIMK2, CHMP2A, TMEM33, RPA1, RPL28, PSMA3, SMCHD1, ALDH2,
NRDC, CYRIA, TNK1, PUM1, ACTG2, MAP4K2, SRSF9, HMGB2, PSMD2, CLPX, TIMM50, DYRK1A, NONO, MIF, AHCY, SART3, H1-4, FBL, ABRAXAS1, HBG2, PSMA7, CBX3, NLK, AP2A1, KPNA2,
SDCBP, TBK1, ACTG1, NDUFS3, SCAMP3, RPL23, SRSF1, RPL10, HBZ, PDPR, GOLGA7, MCM4, PDK2, ATP1A4, AP2S1, KRT16, SF3A1, PDHB, PRKCQ, ATXN2L, FAF2, BUB3, VCAM1, SFXN3, MELK,
PSMD7, ACOX3, UBAP2L, CSTF3, PRKCD, PHF5A, CAPRIN1, ALYREF, MNAT1, CD2AP, RPS9, RPS27, EPHB2, DDX6, UPF1, HNRNPD, MAP2K2, IARS1, USP12, LYPLA1, RPL26, HIP1R, H1-5, CUL4B, TOP2A,
SUCLG2, SUMO2, TEAD3, PPIH, VPS4A, IKBKG, IMMT, ARHGEF2, CAMK2G, SNRPD2, ATXN10, ANP32A, NSUN2, EEF1G, RPL10A, PRDX3, LMNB1, DHCR24, BOLA2, PSME3, DNAJA2, GRB2, AP2B1, WDR20, AGFG1,
UQCRC2, HSPE1, EIF3D, AURKA, CYCS, ATP1A2, TUBB3, ERLIN1, GSTP1, EIF3L, RAB10, DOCK8, NUP205, EBNA1BP2, RPS3, S100A7, HBE1, CAND1, MRTO4, ALDH1L2, NEURL4, MAPK3, HSP90AB4P, PDK3, MAP3K3,
PSMD1, STOM, ARHGAP4, RARS1, AFDN, TUBB4A, CRABP2, PRMT1, ALDOA, GNAL, ATL3, DDX1, TIMM23, CTSD, PNP, RFC4, H2BC13, MAPK14, SNRPA1, FDFT1, RPL3, RPS6KA1
